Organism: Homo sapiens
Source: UniBind robust binding sites (part 8 of 10)
Method: ChIP-seq peaks with a well-placed motif match, within 1000 bases of a transcription start site; from most of the collection's experiments

Genes with a site, most supported first, continued:
AC111182.1, ENSG00000267506, ENSG00000279572, EIF5AP2, RN7SL236P, DNAH17, ENSG00000279570, ENSG00000279339, ENPP7, CBX8, CBX4, LINC01979, ENSG00000279259, AC087741.2, CARD14, AC087741.1, MIR4730, AC120024.1, ENSG00000279273, ENSG00000290024, RPL12P37, AC127496.6, AC127496.5, AC127496.2, BAIAP2-DT,
ENSG00000279187, AC110285.4, ENSG00000278200, ENSG00000289140, TSPAN10, HGS, ARL16, AC139530.1, ENSG00000262660, MRPL12, ENSG00000278876, ENSG00000263585, NOTUM, AC132872.2, ENSG00000266445, FOXK2, WDR45B, FN3K, TBCD, AC087222.1, AC144831.1, ENSG00000262898, ENSG00000262181, MIR8078, ROCK1P1,
THOC1, ENSG00000263884, COLEC12, LOC105371956, RNU6-340P, ENSG00000266397, RNU7-25P, LINC01895, ENSG00000177337, ENSG00000262001, ENSG00000266153, AKAIN1, TMEM200C, LOC121725015, AP001021.3, AP005205.1, ARHGAP28, LINC00668, AP001094.1, ENSG00000229442, ENSG00000225212, MTCL1, GACAT2, RPS4XP19, ANKRD12,
NDUFV2-AS1, RNA5SP449, AP005271.1, AP006219.1, LINC01254, APCDD1, AP001099.1, AP005120.1, ENSG00000267371, MIR7153, AP001120.1, ENSG00000267333, AP005137.1, CHMP1B, ENSG00000267165, AP005137.2, LOC101927511, ENSG00000266955, ADGRA3P1, AP002414.5, ENSG00000267733, ENSG00000280302, RNU6-170P, TUBB6, SPIRE1,
PTPN2, ENSG00000267032, AP002505.1, C18orf15, LDLRAD4-AS1, MC5R, ENSG00000274214, MIB1, RNU6-1038P, AC091588.2, UBE2CP2, ANKRD29, TTC39C, AC090772.2, AC090772.1, RNA5SP452, RNU6-435P, AC023983.1, LINC01915, ENSG00000264193, PSMA8, ENSG00000263862, AC090206.1, ENSG00000263846, UBA52P9,
LOC105372042, ENSG00000271238, ENSG00000289619, ENSG00000276486, RNU6-1050P, ENSG00000280380, KLHL14, CCDC178, NOL4, AC104985.2, AC116447.1, GALNT1, RMP24, ENSG00000278986, AC023043.4, ENSG00000267456, LINC01901, AC110014.1, MIR4319, ENSG00000267558, PSTPIP2, RNY4P37, IER3IP1, ENSG00000267228, ENSG00000267187,
SMAD2, CTIF, ENSG00000279629, SMAD7, MIR4744, ENSG00000264971, SMUG1P1, ENSG00000267591, RN7SL310P, ENSG00000267717, RNU1-46P, LINC01630, AC016383.2, MIR4528, ENSG00000242945, RAB27B, LOC105372126, AC022031.1, AC006305.1, ENSG00000267146, WDR7-OT1, LINC02565, AC027097.2, ENSG00000267396, AC105105.2,
AC105105.1, LINC03110, MALT1, MALT1-AS1, ENSG00000266946, LOC124900406, ZNF532, GRP, AC016229.1, ENSG00000267620, AC105094.1, AC027514.2, ENSG00000266920, RNU6-142P, ENSG00000289724, HMSD, LINC01924, AC110597.3, ENSG00000264040, LOC100131011, AC005909.1, ENSG00000264697, AC026585.1, RPS2P6, AC091646.1,
LOC100421257, ENSG00000265352, CBLN2, ENSG00000289131, AC090398.1, AC015819.2, ENSG00000283452, AC090338.1, AC103808.3, AC009716.1, AC034110.1, CCND3P2, AC018529.1, ENSG00000278330, AC124254.2, AC107892.1, ENSG00000279397, AC114341.2, ADNP2, AC139100.1, ENSG00000282508, AC010641.2, RNA5SP462, MADCAM1, ENSG00000267530,
LOC101928450, AC005379.1, STK11, MIDN, RPS15P9, PWWP3A, ENSG00000279488, AC005329.3, GAMT, RPS15, AC027307.1, RN7SL477P, TCF3, MIR1909, LOC100288123, KLF16, AMH, OAZ1, ENSG00000273734, PEAK3, AC005258.2, RNU6-993P, AC092068.1, AC006538.3, DIRAS1,
ZNF57, AC119403.1, ENSG00000288906, AC005944.1, TLE5, GNA11, CELF5, SMIM24, ATCAY, RN7SL202P, SIRT6, SHD, MPND, PLIN5, DPP9-AS1, AC005594.1, DPP9, MIR7-3, AC005523.2, UHRF1, PTPRS, CATSPERD, LONP1, ENSG00000267157, NRTN,
AC024592.1, CAPS, AC104532.2, RFX2, ENSG00000267415, ACER1, ALKBH7, PSPN, MIR3940, SLC25A41, TNFSF9, ENSG00000269680, ENSG00000269385, ENSG00000280091, INSR, ENSG00000267852, PEX11G, AC008878.4, MIR6792, ENSG00000288669, ENSG00000268149, ENSG00000269139, ELAVL1, FBN3, RAB11B,
RAB11B-AS1, PRAM1, ZNF414, ENSG00000267154, OR1M1, OR7G1, OR7D2, ENSG00000267775, OR7E25P, OR7D4, OR7E24, OR7H1P, ZNF559, ZNF559-ZNF177, ZNF121, ZNF561-AS1, RPS4XP22, AC020931.1, ANGPTL6, PPAN, PPAN-P2RY11, ENSG00000267303, AC011461.1, AP1M2, MIR199A1,
TMED1, C19orf38, RN7SL192P, ENSG00000267082, DOCK6, AC011472.3, RGL3, ECSIT, ENSG00000249840, AC008543.4, RNA5SP464, LOC100289333, ZNF44, MTND2P40, ENSG00000230310, ENSG00000269242, RTBDN, MAST1, GCDH, MIR6515, NFIX, AC007787.1, LYL1, YJU2B, MRI1,
RN7SL619P, RFX1, AC022098.4, EEF1DP1, ASF1B, ADGRL1-AS1, ADGRL1, AC011509.2, DDX39A, AC008569.2, ENSG00000172148, OR7A1P, ENSG00000290507, OR7A11P, ENSG00000176923, SLC1A6, OR1I1, ENSG00000268564, RNU6-782P, BRD4, ENSG00000267241, LOC124900424, LINC00661, ENSG00000277766, AP1M1,
AC020911.3, KLF2-DT, EPS15L1, ENSG00000289330, ENSG00000269419, SIN3B, AC020908.1, MYO9B, USE1, AC010463.3, ANO8, MVB12A, AC010319.3, PGLS-DT, AC010618.2, RPL21P130, JAK3, ENSG00000279617, ENSG00000269145, RAB3A, LRRC25, AC005253.1, COMP, ENSG00000269019, ENSG00000288837,
HAPLN4, ENSG00000271499, ENSG00000266904, ENSG00000268070, ENSG00000224864, ENSG00000268620, BNIP3P19, ZNF737, ENSG00000280171, BNIP3P24, ZNF85, ENSG00000268326, ZNF714, RNA5SP469, ENSG00000268357, RPL7AP10, VN1R83P, ZNF429, ENSG00000268278, MTDHP3, ENSG00000269504, BNIP3P29, MTDHP5, ENSG00000270317, ZNF724,
VN1R93P, ZNF675, ZNF254, BNIP3P40, ENSG00000267623, AC020905.1, AC005307.1, AC005381.1, AC005616.1, AC011524.1, LINC00906, UQCRFS1, UQCRFS1-DT, VSTM2B-DT, ENSG00000279387, ENSG00000289030, AC008798.3, ENSG00000288072, ENSG00000280061, LINC01791, AC011525.1, LINC01837, AC011518.1, DPY19L3, DPY19L3-DT,
PDCD5, RPS12P31, ENSG00000290058, RN7SKP22, ENSG00000267611, RHPN2, AC008738.6, AC008738.3, PEPD, RPS4XP20, GARRE1, ENSG00000266953, SCGB2B2, ZNF599, LOC401913, ENSG00000269303, SCN1B, ENSG00000283479, KRTDAP, HAUS5, HAUS5-DT, RBM42, ETV2, AD000671.3, APLP1,
ENSG00000280194, TYROBP, OVOL3, CAPNS1, COX7A1, ZNF565, ENSG00000266973, AC092296.4, ZFP82, ENSG00000267142, ENSG00000267360, AC016590.1, AC016590.4, ZNF875, AC016590.2, ZNF570, ZNF569, ZFP30, ZNF607, ENSG00000267552, ENSG00000267422, SIPA1L3, WDR87, AC011479.4, YIF1B,
KCNK6, CATSPERG, GGN, SPRED3, ACTN4, ECH1, AC008982.2, ENSG00000269547, FBXO27, ACP7, NCCRP1, IFNL4, ENSG00000290031, EID2B, AC011500.3, ENSG00000268153, LGALS16, ENSG00000268088, LGALS14, ENSG00000269069, VN1R96P, MAP3K10, MIR6796, PRX, BLVRB,
ENSG00000268975, MIA, AC008537.4, AC008537.2, AXL, RN7SL34P, AC011462.2, CEACAM21, AC243960.1, RPS19, MIR6797, ARHGEF1, ERFL, ZNF574, ENSG00000289115, ERF, ENSG00000268643, CXCL17, LOC732229, AC005392.1, ETHE1, ENSG00000283525, KCNN4, AC006213.7, ZNF45,
ZNF224, ZNF226, AC138470.2, ZNF233, ENSG00000270679, ZNF235, IGSF23, MIR8085, AC092306.1, APOC2, CLPTM1, CLASRP, ZNF296, ENSG00000267346, MARK4, POLR1G, VASP, SYMPK, IRF2BP1, MYPOP, CCDC61, LOC105372424, ENSG00000268879, LOC93429, IGFL2-AS1,
ENSG00000277748, PNMA8C, PNMA8A, PTGIR, RN7SL364P, AC008622.2, INAFM1, MEIS3, AC073548.2, AC010519.1, BICRA-AS2, SELENOW, TPRX1, ENSG00000269321, ZNF114, ENSG00000268186, EMP3, TMEM143, KDELR1, SPACA4, SPHK2, RASIP1, FGF21, LOC105372432, TULP2,
AC026803.1, RUVBL2, ENSG00000267685, SNRNP70, ENSG00000235555, AC011450.1, TEAD2, RPL13A, SNORD34, FCGRT, PRRG2, ADM5, RPS9P4, MIR4751, ENSG00000269540, MYH14, AC008655.1, POLD1, AC020909.3, LRRC4B, CLEC11A, ACP4, SNORD88C, KLK2, KLK5,
ENSG00000279676, KLK10, AC011473.3, KLK12, ENSG00000268581, SIGLEC17P, ENSG00000268336, MIR8074, CD33, VSIG10L, ENSG00000267905, ETFB, AC008750.5, ENSG00000268889, ENSG00000254760, ENSG00000255441, SIGLEC8, CEACAM18, AC018755.1, SIGLEC5, SPACA6, MIRLET7E, MIR99B, MIR125A, SPACA6-AS1,
AC018755.5, ZNF613, PPP2R1A, VN1R99P, ZNF480, ZNF534, ZNF808, ZNF701, ZNF28, ZNF320, ZNF321P, ENSG00000268282, AC092070.4, BIRC8, ZNF761, ENSG00000250731, MIR520A, MIR517A, MIR516B1, MIR520H, RNU6-982P, RNU6-751P, MIR519A1, ENSG00000238150, NLRP12,
ENSG00000228323, ENSG00000276206, TARM1, ENSG00000237017, LENG1, TMC4, ENSG00000224579, ENSG00000235081, LILRA6, ENSG00000276758, VN1R104P, ENSG00000237955, AC245884.8, AC245884.10, LENG8-AS1, ENSG00000235681, LENG8, LAIR2, AC245036.5, LILRA1, ENSG00000224730, MIR8061, NCR1, ENSG00000267507, MIR7975,
ENSG00000267110, SYT5, ENSG00000268729, TMEM150B, KMT5C, COX6B2, AC020922.3, RPL28, ENSG00000279063, SSC5D, FIZ1, ZNF865, AC008735.4, AC008735.2, NLRP4, ENSG00000279959, ENSG00000279794, ENSG00000268847, ZNF460, ZNF460-AS1, ENSG00000268205, ZNF543, ENSG00000268533, ZNF549, AC003682.1,
ZNF671, ZNF552, ZNF587, ZNF417, ENSG00000269476, ZNF256, ZNF606, ZNF606-AS1, ENSG00000268293, ZNF329, ZNF544, ENSG00000283515, AC020915.1, ENSG00000279611, ENSG00000268049, ZNF497, ZNF837, MIR4754, ZNF132, ZNF446, AC012313.7, TRIM28, RN7SL525P, MIR6807, ENSG00000286104,
SH3YL1, ACP1, LINC01875, TMEM18-DT, AC114808.2, TPO, ENSG00000228613, AC093390.2, MYT1L-AS1, AC018685.3, AC011995.1, TRAPPC12, AC114810.1, ADI1, LOC124907725, ENSG00000289136, ENSG00000289300, ENSG00000232044, RSAD2, CMPK2, RNF144A, LOC124905951, ENSG00000290050, KIDINS220, ENSG00000242136,
AC093904.1, ITGB1BP1, IAH1, AC080162.1, GRHL1, AC104794.5, LOC124900536, MIR4261, LINC01954, KCNF1, LOC105373429, E2F6, AC106875.2, MIR548S, RNU6-843P, AC096559.1, TRIB2, AC009486.2, LOC105373436, LOC100506474, AC068286.1, NBAS, MYCNOS, GACAT3, AC010745.4,
RN7SKP168, VSNL1, LOC101928196, LINC01808, RNU7-113P, RPS25P3, GDF7, ENSG00000280390, LOC100507562, AC012506.1, ENSG00000224361, AC009242.1, RN7SL610P, RNU6-370P, AC008073.1, ENSG00000232963, ENSG00000229593, MIR1301, ENSG00000289567, ENSG00000217643, ENSG00000217718, RAB10, ENSG00000286707, CIMIP2C, SLC35F6,
CENPA, AC013472.2, EMILIN1, SLC5A6, ATRAID, SLC30A3, DNAJC5G, GTF3C2-AS2, ENSG00000213453, KRTCAP3, MIR4263, BABAM2-AS2, FOSL2, FOSL2-AS1, ENSG00000242915, RNA5SP89, TOGARAM2, CLIP4, ALK, AC016907.2, ENSG00000235997, ENSG00000280154, LCLAT1, EHD3, KRT18P52,
ENSG00000242272, MEMO1, NLRC4, ENSG00000230046, ENSG00000235064, RN7SL602P, SULT6B1, CEBPZOS, NDUFAF7, CYP1B1, CYP1B1-AS1, AC009229.1, ENSG00000288994, ENSG00000271443, TTC39DP, AC018693.1, ARHGEF33, RN7SL96P, LOC100419512, RNU4-63P, ZFP36L2, THADA, RNU6-1048P, RN7SL455P, RNU6-566P,
AC093833.1, AC009236.2, ENSG00000232696, AC017006.1, TMEM247, RHOQ-AS1, RN7SKP119, EPCAM, MSH2, RBISP5, FBXO11, MTCO1P42, CRTC1P1, AC008280.3, TSPYL6, CIMIP6, RNU6-433P, ENSG00000290071, ENSG00000227799, RNU6-221P, RNU6-634P, PPP4R3B-DT, ENSG00000202344, ENSG00000272180, PPIAP63,
ENSG00000285673, RPL26P13, RNU6-612P, ENSG00000271707, AC010733.2, RNA5SP95, FAM161A, COMMD1, B3GNT2, RPL37P13, VPS54, ENSG00000288932, LOC105374768, MIR4433B, MIR4433A, ENSG00000289176, MIR4434, SERTAD2, RN7SL211P, ENSG00000214533, ENSG00000273398, RNU6-1216P, ENSG00000232228, ENSG00000229948, MXD1,
RN7SL470P, TIA1, MIR1285-2, ENSG00000231414, SNRPG, ADD2, ENSG00000228034, LINC01143, ENSG00000277764, RN7SL160P, ENSG00000234896, ENSG00000233870, RAB11FIP5, AC010913.1, STAMBP, AC073263.1, SLC4A5, RNU6-542P, WDR54, ENSG00000159239, C2orf81, WBP1, MOGS, AC005041.5, AC005041.3,
LBX2, LBX2-AS1, LOC102724497, TACR1-AS1, TACR1, ENSG00000226247, AC005034.5, AC073091.4, ENSG00000228209, RN7SKP164, AC068616.3, AC068616.1, CTNNA2, AC079896.1, LOC112268410, TGOLN2, ENSG00000290110, ENSG00000271014, AC062037.2, RNF181, ENSG00000288858, AC012511.1, IMMT, AC009309.1, MRPL35,
CHMP3, CENPNP1, CYTOR, ENSG00000284879, LOC100419917, MIR4780, THNSL2, RNU6-1007P, SPMIP9, MIR4436A, IGKV1-16, IGKV1-17, IGKV1-27, ENSG00000283659, ENSG00000253999, IGKV2D-30, IGKV2D-29, ENSG00000224607, IGKV3D-20, IGKV3D-15, IGKV1D-42, ENSG00000275490, CYP4F32P, ENSG00000232502, FAM95A,
ENSG00000236431, ENSG00000291176, DUSP2, SNRNP200, LMAN2L, ANKRD39, AC092636.1, RNA5SP101, ENSG00000271402, ENSG00000204670, ENSG00000271569, AC017099.2, COX5B, LINC02611, TXNDC9, EIF5B, AC018690.1, LONRF2, ENSG00000238029, AC092168.2, ENSG00000230140, RPL31, LOC105373514, IL1R2, IL1R1,
IL1R1-AS1, SLC9A2, ENSG00000277527, LOC100631243, ENSG00000256637, ENSG00000231626, POU3F3, AC018730.1, LINC01159, MRPS9-AS1, AC012360.2, AC108058.1, AC108868.2, AC108868.1, AC005040.2, SULT1C4, LIMS1-AS1, EDAR, MIR4265, MIR4266, ACTR1AP1, AC108463.2, AC017002.5, RPL34P8, ENSG00000227842,
ENSG00000278962, ENSG00000237753, CKAP2L, LOC124907871, IL1B, IL36G, ENSG00000232090, IL36B, ENSG00000289035, ACRP1, AC017074.2, ENSG00000279957, LINC01191, DPP10-AS1, RNU7-190P, ENSG00000290590, LOC102723413, INSIG2, RN7SL468P, STEAP3-AS1, TMEM37, SCTR-AS1, RPL17P15, EPB41L5, AC012363.1,
AC067960.1, ENSG00000286481, ELOAP1, AC023347.1, ENSG00000290113, ENSG00000272789, WDR33, UGGT1, ENSG00000289982, ENSG00000229758, RPL21P34, HS6ST1, ENSG00000227653, PLAC9P1, ENSG00000291116, ENSG00000290591, ENSG00000291278, ARHGEF4, ARHGEF4-AS1, MZT2A, MIR4784, RNU6-617P, LINC01087, LINC03124, ENSG00000274353,
AC103564.1, LOC100859919, ENSG00000287463, MCM6, RN7SKP286, RN7SL283P, AC079584.2, QTMAN-AS1, ENSG00000287115, LINC01911, AC018678.1, RNU6-692P, RNU6-601P, CACNB4, ENSG00000283228, FMNL2, AC012501.2, GALNT13, RPLP0P7, PKP4, CCDC148, AC005042.2, PKP4-AS1, TANC1, ENSG00000213189,
BAZ2B-AS1, ENSG00000230783, ENSG00000227055, AC092153.1, LINC02478, TANK, ENSG00000224467, TBR1, ENSG00000226121, MTNAP1P1, RPL7P61, SCN3A, AC011303.1, B3GALT1, AC073050.1, RNU7-148P, B3GALT1-AS1, CERS6, NOSTRIN, CERS6-AS1, AC007556.1, PPIG, METTL5, ENSG00000227176, MYO3B,
MYO3B-AS1, ENSG00000214821, RPS15P4, RNU6-182P, SLC25A12, HAT1, ENSG00000288958, LINC01960, ENSG00000226853, ENSG00000223976, LNPK, HOXD12, AC092162.2, ENSG00000237053, LOC105373757, IFT70A, PDE11A, CHROMR, PLEKHA3, AC010680.2, AC010680.3, CCDC141, CWC22, AC068196.1, MIR4437,
ENSG00000289389, RNU6ATAC19P, PDE1A, RPL31P15, NCKAP1, AC021851.2, AC009315.1, ZC3H15, PMS1, ORMDL1, ENSG00000204253, NABP1, ENSG00000288900, LOC124906142, LINC01827, ANKRD44-AS1, HSPE1, HSPE1-MOB4, AC011997.1, MARS2, BOLL, LINC01923, RN7SL717P, TYW5, MAIP1,
SGO2, BZW1, BZW1-AS1, NDUFB3, HYCC2, ENSG00000224672, MTND5P25, CASP8, FLACC1, MTCO3P16, RPS2P16, CDK15, SNORD11, ICA1L, RAPH1, KRT18P39, AC007679.1, Vault, HMGN1P6, RN7SKP260, ENSG00000231653, MIR3130-2, MIR3130-1, ENSG00000229647, ENSG00000223433,
AC096772.1, MIR4775, FZD5, AC083900.1, IDH1, IDH1-AS1, AC019185.2, RPE, PCED1CP, AC108066.2, SPAG16, ENSG00000196096, AC068051.1, LINC02862, ATIC, ENSG00000216721, LOC107985984, RPL37A, RPL37A-DT, IGFBP5, ENSG00000233143, RNA5SP120, ENSG00000278004, DIRC3, AC021016.2,
MIR6513, MIR26B, VIL1, MIR9500, RNU6-642P, ENSG00000224928, CDK5R2, IHH, ENSG00000284820, AC114803.1, DNPEP-AS1, ENSG00000280323, ENSG00000286143, AC053503.5, RN7SKP213, AC019211.1, AC093843.1, ENSG00000290000, RN7SL807P, WDFY1, ENSG00000286239, SERPINE2, IRS1, AC010735.2, MFF,
MFF-DT, SLC19A3, SCYGR8, RNA5SP121, SNRPGP8, CCL20, PID1, TRIP12, SLC16A14, SP140, ENSG00000237758, GCSIR, SPATA3, SPATA3-AS1, HIGD2AP1, AC017104.6, RPL21P35, ENSG00000289018, MIR1244-1, PDE6D, MIR1471, ECEL1P2, DIS3L2P1, ALPI, EIF4E2,
TIGD1, MIR5001, INPP5D, USP40, UGT1A7, AC005538.3, ENSG00000237784, ENSG00000232690, RNU7-127P, RNU1-31P, AC093915.1, ACKR3, COPS8, COPS8-DT, MLPH, ENSG00000289261, MIR6811, RAB17, RAB17-DT, LOC124900521, SCLY, ILKAP, AC145625.1, HDAC4-AS2, HDAC4,
HDAC4-AS1, AC023787.2, OR6B3, OR5S1P, COPS9, GPC1, GPR35, ENSG00000219159, SNED1, AC093585.1, ANO7, AC005104.1, FARP2, AC133528.1, ENSG00000215023, PDCD1, AC093642.7, LINC01880, ZCCHC3, TCF15, ENSG00000215388, TMEM74B, ENSG00000280162, SDCBP2-AS1, SIRPB2,
SIRPG, RN7SL561P, PDYN-AS1, SNORD110, SNORA51, SNORD86, SNORD57, SNORD56, RPL19P1, ENSG00000241690, C20orf141, PCED1A, VPS16, PTPRA, LOC124904983, HSPA12B, PCNA, TRMT6, MCM8, ENSG00000286235, RN7SL498P, LINC01751, TMX4, ENSG00000229766, ANKEF1,
SNAP25, LOC128706666, ENSG00000271397, PGAM3P, BTBD3, ENSG00000234265, SPTLC3, ENSG00000236811, AIMP1P1, ENSG00000273998, ENSG00000226229, AL121892.1, AL359511.2, RNU7-137P, AL049646.3, RNA5SP476, POLR3F, DTD1, RPL12P12, CFAP61, CRNKL1, INSM1, LINC00237, RPS15AP1, ENSG00000226875,
PAX1, LINC01427, BBLNP1, LOC284788, KRT18P3, CST12P, AL109954.2, ENSG00000204662, CST4, CSTP2, CSTP1, POM121L3P, RNU1-23P, AL157413.1, CST7, APMAP, LOC124904882, LOC284798, ENSG00000225344, AL035252.3, AL121772.3, ENSG00000236542, AL121904.1, FRG1CP, ENSG00000291100,
DUX4L34, ENSG00000283123, DUX4L35, CDK5RAP3P1, LOC124900462, DEFB121, DEFB123, LINC00028, HM13, ID1, COX4I2, RNA5SP481, POFUT1, PLAGL2, ENSG00000175730, PUDPP3, BPIFB4, ENSG00000237662, CDK5RAP1, ENSG00000288878, ACTL10, RPL31P2, DYNLRB1, TRPC4AP, ENSG00000235214,
EIF6, SPAG4, CPNE1, RBM12, ROMO1, NFS1, PHF20, RNU6-937P, CNBD2, AL035420.2, ENSG00000289373, NDRG3, GHRH, AL034422.1, LINC01746, LOC100287792, RN7SKP185, AL359555.1, SNORA71C, SNORA71D, ADIG, ENSG00000289012, SACK1D, ENSG00000224357, AL009050.1,
SNHG35, RNU2-52P, LPIN3, AL049812.2, LOC101927159, PTPRT-AS1, RN7SL666P, SGK2, RN7SL443P, AL035447.1, JPH2, R3HDML, ENSG00000168746, PKIG, LINC01260, RIMS4, ENSG00000277708, AL008725.1, STK4, STK4-DT, SYS1, SYS1-DBNDD2, MIR6812, AL031663.3, WFDC6,
ENSG00000291238, WFDC8, UBE2C, SPATA25, SLC12A5, SLC12A5-AS1, CD40, ZNF334, RPL35AP, RNU7-173P, ENSG00000289072, SNORD12, ENSG00000277967, ENSG00000283529, ENSG00000290421, KCNB1, RN7SL197P, ENSG00000231878, SLC9A8, SPATA2, UBE2V1, CEBPB, PELATON, AL133230.1, RIPOR3-AS1,
ENSG00000228663, ENSG00000287511, AC006076.1, BCAS1, AL109829.1, CSTF1, RPS4XP3, RN7SL170P, AL157414.2, AL157414.4, ENSG00000235032, SPO11, RAE1, PCK1, AL354984.1, LINC01742, STX16, STX16-NPEPL1, ATP5F1E, ENSG00000289837, ENSG00000232925, ZNF831, EDN3, AL035250.2, AL389889.1,
CDH26, MIR646, BX640515.1, CDH4-AS1, MIR3195, TAF4, LOC105372705, PSMA7, ENSG00000130703, LOC105376995, RPL7P3, AL450469.1, ENSG00000125514, MHENCR, ENSG00000273047, ENSG00000279610, ABHD16B, SAMD10, RGS19, NPBWR2, ENSG00000279414, RN7SL52P, ENSG00000270533, ENSG00000224309, ENSG00000290568,
ENSG00000233442, RBM11, HSPA13, ENSG00000288536, AJ009632.2, CYCSP42, ENSG00000214976, NEK4P1, RN7SL163P, KRT18P2, AP000402.1, AP001595.2, MIR4759, AJ006995.1, LINC00189, ENSG00000228817, KRTAP13-2, KRTAP19-5, AP000254.2, AP000255.1, MRAP, EPCIP-AS1, OLIG1, AP000282.1, LOC101928107,
AP000290.1, IFNGR2, ITSN1, ENSG00000249209, SLC5A3, MRPS6, ENSG00000272657, AP000317.1, KCNE2, KCNE1, LINC01426, ENSG00000189089, RNU6-992P, CBR1, ENSG00000289001, CBR3, AP000692.2, ENSG00000223741, AP000696.3, ERG, ENSG00000289404, LINC00114, ETS2, ENSG00000237609, ENSG00000232608,
BRWD1, ENSG00000255568, GET1, LCA5L, SH3BGR, B3GALT5, IGSF5, ENSG00000280109, LOC124900472, ENSG00000227702, ABCG1, RNU6-1149P, PDE9A, AP001628.1, AP001053.1, RRP1, DNMT3L, PFKL, AP001063.1, TSPEAR-AS1, KRTAP10-10, IMMTP1, KRTAP12-1, KRTAP10-12, UBE2G2,
ENSG00000236519, SUMO3, ITGB2-AS1, SSR4P1, ADARB1, BX322557.1, ENSG00000289448, COL18A1, MIR6815, ENSG00000288885, AP001476.2, AP001469.1, ENSG00000289511, AP000547.3, TPTEP1, XKR3, HSFY1P1, ENSG00000234121, ENSG00000283535, ZNF402P, ENSG00000253481, HDHD5-AS1, CECR3, RN7SL843P, ENSG00000232305,
ENSG00000228045, PEX26, AC016027.1, ENSG00000288683, FAM247B, RIMBP3, DGCR5, ENSG00000271275, FAM246C, DGCR11, ENSG00000237347, SLC25A1, RPL34P35, ENSG00000251940, RN7SL168P, AC000068.3, CLDN5, ENSG00000230485, SEPTIN5, RPL7AP70, RPL8P5, RANBP1, CCDC188, LINC02891, LINC00896,
RN7SL812P, ENSG00000276427, ENSG00000290981, PI4KA, TUBA3GP, BCRP2, UBE2L3, AP000553.3, SDF2L1, MIR301B, MIR130B, PPIL2, IGLVV-66, ENSG00000225741, ENSG00000286129, ENSG00000232515, ENSG00000237428, ENSG00000253889, IGLV1-36, ENSG00000253920, ENSG00000253329, BCRP4, AC244250.4, ENSG00000253779, IGLV2-23,
IGLV3-22, IGLV3-15, MIR5571, IGLC5, FBXW4P1, ENSG00000248409, ZDHHC8BP, RGL4, ENSG00000225282, SUSD2, AP000355.1, LRRC75B, ENSG00000290697, ENSG00000230637, AL008721.1, AL022324.3, ENSG00000271138, CRYBB2P1, GRK3, GRK3-AS1, MIATNB, ENSG00000223704, AL049536.1, MIR3199-1, MIR3199-2,
LOC124905171, MIR5739, TTC28, Z93930.3, Z93930.2, KREMEN1, AL021393.1, ENSG00000233010, ZMAT5, UQCR10, ENSG00000227201, HORMAD2, RPL36P17, ENSG00000289846, RNF215, MTFP1, LOC107985579, SEC14L6, ENSG00000225774, RPL13AP26, SELENOM, AL096701.4, ENSG00000233733, MIR7109, ENSG00000227813,
YWHAH-AS1, ENSG00000230866, ENSG00000237439, AP1B1P1, AP1B1P2, ENSG00000275656, CPSF1P1, FBXO7, RNA5SP497, Z82244.2, HMOX1, TRMT112P8, APOL5, MTCO2P20, MTCO1P20, APOL4, MYH9-DT, PVALB, CSF2RBP1, TST, ENSG00000287236, KCTD17, IL2RB, ELFN2, CARD10,
SH3BP1, RN7SL385P, NOL12, H1-0, GCAT, MICALL1, ENSG00000278948, SOX10, AL031587.4, MAFF, TMEM184B, DMC1, TOMM22, ENSG00000228274, GTPBP1, AL021707.1, AL021707.7, DNAL4, APOBEC3C, ENSG00000284554, LOC107985563, ENSG00000225720, LOC101927202, ENSG00000226024, SNORD83A,
MGAT3, ATF4, GRAP2, ENSG00000229999, MCHR1, SLC25A17, ENSG00000230769, RNU6-379P, EP300, MIR1281, AL035658.1, PHF5A, ACO2, TNFRSF13C, SMIM45, SNORD13P1, AC254562.3, TCF20, RRP7BP, ENSG00000289517, ATP5MGL, ENSG00000274717, ARFGAP3, TTLL1-AS1, MCAT,
SCUBE1-AS1, BX546033.1, ENSG00000279933, SKP1P4, PRR5, Z82243.1, MIR1249, UPK3A, AL021391.1, AL121672.3, FP325332.1, CDPF1, ENSG00000289858, LINC02925, CERK, TRCR1, ENSG00000280312, LOC339685, LINC00898, EPIC1, ENSG00000232897, Z82202.2, ENSG00000226142, LOC124905143, Z97192.1,
ENSG00000213279, MIR3667HG, ENSG00000288834, Z97192.4, RN7SKP252, Z98885.3, ENSG00000236867, ZBED4, BX539320.1, MIR6821, PANX2, TRABD-AS1, ENSG00000273137, DENND6B, SBF1, KLHDC7B-DT, CPT1B, ARSA, ENSG00000289244, ENSG00000213683, RABL2B, CHL1-AS1, AC087428.1, CRB3P1, TRNT1,
LRRN1, ENSG00000144455, EGOT, EDEM1, AC026202.2, AC026202.3, ENSG00000236152, LMCD1, SSUH2, OR7E122P, ENSG00000224808, ENSG00000214041, ENSG00000235338, CPNE9, AC022382.2, BRPF1, IL17RC, ENSG00000288550, PRRT3, EMC3, ENSG00000291224, AC022007.1, FANCD2, ENSG00000291078, FANCD2OS,
VHL, ENSG00000272410, ATG7, CSTBP1, AC022001.2, RNA5SP123, MKRN2, ENSG00000289809, RPL32, ENSG00000268279, XPC, LSM3, NR2C2, FGD5-AS1, ENSG00000226427, EAF1, METTL6, MIR4270, COLQ, AC027129.1, HACL1, GALNT15, AC090948.1, AC090948.2, LINC00690,
AC010139.1, TBC1D5, RPL31P19, SATB1, MIR4791, SGO1, ENSG00000231304, UBE2E1, ENSG00000223791, ENSG00000228791, RN7SL216P, ENSG00000229421, RBMS3-AS3, AC116035.1, GADL1, CNN2P6, ZNF860, CMTM7, RPL31P18, TRIM71, CCR4, ENSG00000223899, TMPPE, RN7SL296P, AC112211.1,
UBP1, RPL36AP17, RN7SKP227, DCLK3, ENSG00000230067, ENSG00000224858, RPS16P4, ITGA9-AS1, VILL, MYD88, OXSR1, SCN10A, CSRNP1, ENSG00000270367, MYRIP, EIF1B, ENTPD3-AS1, ZNF620, ZNF621, ENSG00000287415, AC009743.1, RPL36P20, RPL7AP83, KLHL40, HHATL,
HHATL-AS1, ENSG00000285539, ACKR2, AC099329.2, ENSG00000290317, POMGNT2, RPL18AP9, MIR138-1, C3orf86P, TMEM42, MIR564, CCR9, CCR3, CCR2, LRRC2-AS1, ENSG00000288718, ALS2CL, TMIE, CCDC12, ENSG00000236409, SCAP, ELP6, ENSG00000274420, VPS26BP1, MAP4,
RN7SL664P, CDC25A, MIR711, AC141002.1, IP6K2, AC137630.4, ENSG00000285416, MIR6890, QARS1, LAMB2, ENSG00000270441, CCDC71, NICN1, ENSG00000283189, RNA5SP130, APEH, MST1, IP6K1, INKA1, UBA7, TRAIP, MST1R, AC105935.1, ENSG00000207922, GNAT1,
MIR6872, IFRD2, RASSF1, RASSF1-AS1, ENSG00000235058, NPRL2, CYB561D2, ENSG00000272104, RNA5SP131, ENSG00000289504, RBM15B, GRM2, AC115284.4, ENSG00000280422, GPR62, ENSG00000285685, DUSP7, ENSG00000280003, DNAH1, PHF7, BAP1, RNU6-856P, GNL3, PBRM1, SNORD19,
ENSG00000252787, ENSG00000280904, AK3P7, ENSG00000271137, ITIH1, ENSG00000243696, STIMATE, STIMATE-MUSTN1, SNORD38C, LOC124900563, CACNA1D, SNORD63, CABYRP1, ENSG00000240708, TASOR, SPATA12, RNU6-1181P, ENSG00000239831, ARF4, ENSG00000272146, RNU6ATAC26P, SLMAP, RPP14, HTD2, PDHB,
PTPRG-AS1, LINC00698, AC012557.1, LOC124906380, ENSG00000241101, AC121493.1, KBTBD8, AC020655.1, RPLP0P8, RNA5SP135, ARL6IP5, LMOD3, AC112219.2, AC134508.2, LOC124909396, SHQ1, PRDX5P1, OR7E22P, LSP1P2, ENSG00000242953, ENSG00000172971, ENSG00000241367, LINC00971, MIR5688, ENSG00000189002,
LINC00879, CRYBG3, ENSG00000282527, OR5AC1, ENSG00000248365, OR5H15, CPOX, RPL19P7, PDLIM1P4, TOMM70, LNP1, TFG, ENSG00000242573, PCNP, RPL32P7, ENSG00000243635, FCF1P3, ENSG00000242759, DUBR, CSP2, AC063944.3, LINC00636, ENSG00000279277, HHLA2, CIP2A,
DZIP3, LINC00488, AC063923.2, PHLDB2, MIR567, OR7E100P, SLC35A5, ATG3, GTPBP8, AC074044.1, RMP64, NEPRO-AS1, SIDT1, ATP6V1A, NAA50, AC108693.2, GRAMD1C, ZDHHC23, QTRT2, CCDC191, ZBTB20-AS5, POGLUT1, ADPRH, ENSG00000272967, CFAP91,
ENSG00000285585, ENSG00000240471, GSK3B, GPR156, ENSG00000282950, RPL7AP11, ARGFX, RNU4-62P, RN7SL172P, GOLGB1, ENSG00000288868, CASR, FAM162A, HACD2, ENSG00000239523, ENSG00000288806, UMPS, ENSG00000288713, MIR544B, ENO1P3, MUC13, RNU6-230P, OSBPL11, ENSG00000242001, LOC105374312,
ENSG00000284660, RPS3AP14, SLC41A3-AS1, LOC105374088, NUP210P1, RCC2P4, ENSG00000280053, AC133681.1, PRR20G, ENSG00000240562, ABTB1, DNAJB8-AS1, DNAJB8, AC080005.1, LINC01565, RN7SL698P, ENSG00000244065, ENSG00000242062, JMJD4P1, GP9, ENSG00000288996, ENSG00000270492, ENSG00000244932, SNORA7B, RPL32P3,
IFT122, RN7SL752P, LOC124906284, VPS51P10, OR7E129P, COL6A5, PIK3R4, ATP2C1, NUDT16, NUDT16-DT, BCL2L12P1, ACP3, AC079942.1, AC022296.4, FAM76AP1, SRPRB, AC080128.2, SLCO2A1, AC010207.1, DPPA4P2, SDHBP1, KRT8P36, DBR1, ARMC8, PIK3CB,
BPESC1, ENSG00000249540, ZBTB38, ENSG00000244124, EIF2AK1P1, ENSG00000239641, TRPC1, AC072028.1, ENSG00000241592, U2SURP, U2SURP-AS1, AC018450.1, ENSG00000248374, ENSG00000241695, ENSG00000244358, PLOD2, AC092958.2, ENSG00000205412, ENSG00000242440, CPB1, CPA3, MED28P2, TM4SF1-AS1, RNF13, RNU6-720P,
PFN2, ENSG00000241947, AC117386.2, EIF2A, ENSG00000244265, MINDY4B, MED12L, SETP11, P2RY14, P2RY13, AC026347.1, ENSG00000241810, ENSG00000289885, ENSG00000238755, LOC124906350, ENSG00000242151, STRIT1, PLCH1, SSR3, ENSG00000239706, ENSG00000243025, LXN, GPR79P, ENSG00000241211, SCHIP1,
TRIM59, TRIM59-IFT80, KPNA4, KRT8P12, AC131211.1, ENSG00000240033, ZBBX, SERPINI2, WDR49, ENSG00000239238, ENSG00000244193, PRKCI, CLDN11, ENSG00000285218, ENSG00000289233, ENSG00000240704, TNIK, ENSG00000279673, RNU6-348P, MTCO1P58, FNDC3B, TNFSF10, LINC02068, ENSG00000227440, AC068759.1,
RN7SKP40, NAALADL2, MIR4789, AC008180.2, TBL1XR1, RNA5SP148, ENSG00000237978, ACTL6A, ENSG00000241946, ENSG00000276074, ENSG00000276690, RNA5SP150, LINC01206, AC021055.1, ENSG00000243368, LAMP3, B3GNT5, ENSG00000233885, MIR4448, ENSG00000233576, HTR3E, HTR3E-AS1, RPS3P3, CAMK2N2, FAM131A,
CLCN2, CHRD, ENSG00000227509, AC107294.3, MIR5588, EHHADH, MAP3K13, DGKG, HRGP2, ENSG00000226652, EIF4A2, SNORA4, ENSG00000289971, ADIPOQ, ST6GAL1, LOC101929106, RTP4, RTP2, ENSG00000228804, FLJ42393, LPP, ENSG00000236182, TPRG1-AS2, P3H2, P3H2-AS1,
CLDN1, CLDN16, CCDC50, FGF12, FGF12-AS2, FGF12-AS3, EEF1A1P23, ENSG00000224403, LINC02048, AC117469.1, LINC01972, RNU6-25P, PPP1R2, AC069213.1, APOD, LOC107984010, MIR6829, ENSG00000289747, SLC51A, TM4SF19, ENSG00000273331, RNU6-910P, RNF168, NAA50P2, FBXO45,
WDR53, ENSG00000290054, SENP5, ENSG00000289446, DLG1-AS1, BDH1, LRCH3, DRC9, LMLN, ZNF141, ENSG00000248564, ABCA11P, PIGG, ZNF721, AC019103.1, ENSG00000251639, CTBP1-DT, MAEA, ENSG00000249006, AL136360.2, ENSG00000251148, ENSG00000278778, ENSG00000248840, HGFAC, OR7E162P,
ENSG00000249844, RN7SKP113, LINC01587, AC113615.1, WFS1, ENSG00000286176, AC097381.3, GMPSP1, LOC100286946, ENSG00000250942, DRD5, RNA5SP154, WDR1, ENSG00000271544, ENSG00000250074, LOC100422638, RAB28, NKX3-2, ENSG00000246095, AC007126.1, FBXL5, FGFBP2, TAPT1, TAPT1-AS1, QDPR

Transcription factor: TCF4 (transcription factor 4)
